TALL-1
Homo sapiens, Harmonizome dataset Sanger Dependency Map Cancer Cell Line Proteomics

cell line derived from T-Lymphoblastic Leukemia Tumour (Cell Model Passports, SIDM00370)

Link: https://cellmodelpassports.sanger.ac.uk/passports/SIDM00370
Set type: cell line
Association: gene-cell line associations by differential expression of genes across cell lines
Measurement: protein expression by mass spectrometry

Higher abundance (98):
- NASP (nuclear autoantigenic sperm protein)
- RNASEH2A (ribonuclease H2 subunit A)
- NFYC (nuclear transcription factor Y subunit gamma)
- EVL (Enah/Vasp-like)
- RBBP4 (RB binding protein 4, chromatin remodeling factor)
- CTCF (CCCTC-binding factor)
- RNASEH2B (ribonuclease H2 subunit B)
- FKBP5 (FKBP prolyl isomerase 5)
- ZNF428 (zinc finger protein 428)
- MORC3 (MORC family CW-type zinc finger 3)
- CBX3 (chromobox 3)
- HMGB1 (high mobility group box 1)
- LIG1 (DNA ligase 1)
- TUBB8 (tubulin beta 8 class VIII)
- SH3KBP1 (SH3 domain containing kinase binding protein 1)
- LSM8 (LSM8 homolog, U6 small nuclear RNA associated)
- DGKA (diacylglycerol kinase alpha)
- PTP4A2 (protein tyrosine phosphatase 4A2)
- MRGBP (MRG domain binding protein)
- LMNB1 (lamin B1)
- MED9 (mediator complex subunit 9)
- COPD2
- CREB1 (cAMP responsive element binding protein 1)
- MCM3 (minichromosome maintenance complex component 3)
- DUT (deoxyuridine triphosphatase)
- SCAF4 (SR-related CTD associated factor 4)
- ARID1A (AT-rich interaction domain 1A)
- CTHRC1 (collagen triple helix repeat containing 1)
- ATF2 (activating transcription factor 2)
- TMPO (thymopoietin)
- PSME1 (proteasome activator subunit 1)
- PCNA (proliferating cell nuclear antigen)
- TCERG1 (transcription elongation regulator 1)
- CGGBP1 (CGG triplet repeat binding protein 1)
- NIBAN2 (niban apoptosis regulator 2)
- MED30 (mediator complex subunit 30)
- CFDP1 (chromatin remodeling protein CFDP1)
- AS3MT (arsenite methyltransferase)
- UBR7 (ubiquitin protein ligase E3 component n-recognin 7)
- ARHGEF7 (Rho guanine nucleotide exchange factor 7)
- SMARCE1 (SWI/SNF related BAF chromatin remodeling complex subunit E1)
- ZC3H4 (zinc finger CCCH-type containing 4)
- HMGN1 (high mobility group nucleosome binding domain 1)
- STMN1 (stathmin 1)
- C12orf57 (chromosome 12 open reading frame 57)
- ARHGEF1 (Rho guanine nucleotide exchange factor 1)
- DR1 (down-regulator of transcription 1)
- RBBP7 (RB binding protein 7, chromatin remodeling factor)
- SF3A1 (splicing factor 3a subunit 1)
- BMP2K (BMP2 inducible kinase)
- TMSB4X (thymosin beta 4 X-linked)
- SLBP (stem-loop histone mRNA binding protein)
- PTP4A1 (protein tyrosine phosphatase 4A1)
- CBX1 (chromobox 1)
- PDS5B (PDS5 cohesin associated factor B)
- POLR2C (RNA polymerase II subunit C)
- CCNL2 (cyclin L2)
- SRP14 (signal recognition particle 14)
- SMARCAL1 (SNF2 related chromatin remodeling annealing helicase 1)
- HMGN2 (high mobility group nucleosomal binding domain 2)
- ANP32E (acidic nuclear phosphoprotein 32 family member E)
- ARGLU1 (arginine and glutamate rich 1)
- SF3A2 (splicing factor 3a subunit 2)
- ABRACL (ABRA C-terminal like)
- NFYB (nuclear transcription factor Y subunit beta)
- HNRNPD (heterogeneous nuclear ribonucleoprotein D)
- NUP50 (nucleoporin 50)
- CTDSPL2 (CTD small phosphatase like 2)
- HMGB2 (high mobility group box 2)
- PCIF1 (phosphorylated CTD interacting factor 1)
- C1orf174 (chromosome 1 open reading frame 174)
- SRP9 (signal recognition particle 9)
- ACYP1 (acylphosphatase 1)
- CPS1 (carbamoyl-phosphate synthase 1)
- ICAM2 (intercellular adhesion molecule 2)
- ENY2 (ENY2 transcription and export complex 2 subunit)
- LUC7L2 (LUC7 like 2, pre-mRNA splicing factor)
- ANKRD10 (ankyrin repeat domain 10)
- MBD3 (methyl-CpG binding domain protein 3)
- LSM4 (LSM4 homolog, U6 small nuclear RNA and mRNA degradation associated)
- CDYL (chromodomain Y like)
- TRIM28 (tripartite motif containing 28)
- PNISR (PNN interacting serine and arginine rich protein)
- HCFC1 (host cell factor C1)
- RNASEH2C (ribonuclease H2 subunit C)
- CHAMP1 (chromosome alignment maintaining phosphoprotein 1)
- USP11 (ubiquitin specific peptidase 11)
- SPC24 (SPC24 component of NDC80 kinetochore complex)
- FKBP1A (FKBP prolyl isomerase 1A)
- FNBP1L (formin binding protein 1 like)
- GABPA (GA binding protein transcription factor subunit alpha)
- BACC1 (BPTF associated chromatin complex component 1)
- STMN2 (stathmin 2)
- ADA (adenosine deaminase)
- RBM8A (RNA binding motif protein 8A)
- SMC1A (structural maintenance of chromosomes 1A)
- MED6 (mediator complex subunit 6)
- SACK1H (scaffolding CK1 anchoring protein H)

Lower abundance (97):
- IBA57 (iron-sulfur cluster assembly factor IBA57)
- EFL1 (elongation factor like GTPase 1)
- PYCR1 (pyrroline-5-carboxylate reductase 1)
- VPS45 (vacuolar protein sorting 45 homolog)
- MVB12A (multivesicular body subunit 12A)
- MRPL39 (mitochondrial ribosomal protein L39)
- SCYL1 (SCY1 like pseudokinase 1)
- STT3B (STT3 oligosaccharyltransferase complex catalytic subunit B)
- PLP2 (proteolipid protein 2)
- RPF2 (ribosome production factor 2 homolog)
- PHB2 (prohibitin 2)
- ORC3 (origin recognition complex subunit 3)
- MRPL50 (mitochondrial ribosomal protein L50)
- WDR3 (WD repeat domain 3)
- TOMM5 (translocase of outer mitochondrial membrane 5)
- MRPL43 (mitochondrial ribosomal protein L43)
- MT-CO2 (mitochondrially encoded cytochrome c oxidase II)
- CCDC91 (coiled-coil domain containing 91)
- RCL1 (RNA terminal phosphate cyclase like 1)
- MRPS25 (mitochondrial ribosomal protein S25)
- TRIM26 (tripartite motif containing 26)
- RBM19 (RNA binding motif protein 19)
- HTRA2 (HtrA serine peptidase 2)
- RFK (riboflavin kinase)
- CLCC1 (chloride channel CLIC like 1)
- SFXN4 (sideroflexin 4)
- MRPL41 (mitochondrial ribosomal protein L41)
- MRPL47 (mitochondrial ribosomal protein L47)
- SDR39U1 (short chain dehydrogenase/reductase family 39U member 1)
- ALG1 (ALG1 chitobiosyldiphosphodolichol beta-mannosyltransferase)
- MRPL10 (mitochondrial ribosomal protein L10)
- HPF1 (histone PARylation factor 1)
- MRPL40 (mitochondrial ribosomal protein L40)
- MRPL27 (mitochondrial ribosomal protein L27)
- NUDT11 (nudix hydrolase 11)
- RRP1 (ribosomal RNA processing 1)
- NOL6 (nucleolar protein 6)
- MRPS17 (mitochondrial ribosomal protein S17)
- SMPD4 (sphingomyelin phosphodiesterase 4)
- GTPBP10 (GTP binding protein 10)
- ATP2B3 (ATPase plasma membrane Ca2+ transporting 3)
- F2 (coagulation factor II, thrombin)
- HOXD3 (homeobox D3)
- TMEM126B (transmembrane protein 126B)
- MTMR6 (myotubularin related protein 6)
- TACC2 (transforming acidic coiled-coil containing protein 2)
- SIL1 (SIL1 nucleotide exchange factor)
- MRPL38 (mitochondrial ribosomal protein L38)
- EI24 (EI24 autophagy associated transmembrane protein)
- LRRC8D (leucine rich repeat containing 8 VRAC subunit D)
- EIF2B1 (eukaryotic translation initiation factor 2B subunit alpha)
- MTIF2 (mitochondrial translational initiation factor 2)
- PNPT1 (polyribonucleotide nucleotidyltransferase 1)
- IMP3 (IMP U3 small nucleolar ribonucleoprotein 3)
- GGH (gamma-glutamyl hydrolase)
- MRPL4 (mitochondrial ribosomal protein L4)
- ZBTB42 (zinc finger and BTB domain containing 42)
- DICER1 (dicer 1, ribonuclease III)
- MAK16 (MAK16 homolog)
- MRPL2 (mitochondrial ribosomal protein L2)
- CS (citrate synthase)
- YTHDC1 (YTH N6-methyladenosine RNA binding protein C1)
- MRPL22 (mitochondrial ribosomal protein L22)
- CCDC88A (coiled-coil and HOOK domain protein 88A)
- MRPL17 (mitochondrial ribosomal protein L17)
- MMGT1 (membrane magnesium transporter 1)
- PDCD11 (programmed cell death 11)
- MRPL49 (mitochondrial ribosomal protein L49)
- CDK2AP1 (cyclin dependent kinase 2 associated protein 1)
- TBC1D9B (TBC1 domain family member 9B)
- PYCR2 (pyrroline-5-carboxylate reductase 2)
- MRPS18B (mitochondrial ribosomal protein S18B)
- MANBAL (mannosidase beta like)
- SHROOM3 (shroom family member 3)
- DAG1 (dystroglycan 1)
- FGF11 (fibroblast growth factor 11)
- RDH14 (retinol dehydrogenase 14)
- MRPL18 (mitochondrial ribosomal protein L18)
- SYP (synaptophysin)
- TRAPPC4 (trafficking protein particle complex subunit 4)
- CLTC (clathrin heavy chain)
- ERLIN2 (ER lipid raft associated 2)
- PALS2 (protein associated with LIN7 2, MAGUK p55 family member)
- MRPL48 (mitochondrial ribosomal protein L48)
- ATP13A1 (ATPase 13A1)
- TRAPPC5 (trafficking protein particle complex subunit 5)
- UTP3 (UTP3 small subunit processome component)
- OPTN (optineurin)
- FAHD1 (FAH domain containing oxaloacetate decarboxylase 1)
- FSD1 (fibronectin type III and SPRY domain containing 1)
- TFB1M (transcription factor B1, mitochondrial)
- IPO9 (importin 9)
- SCFD2 (sec1 family domain containing 2)
- MRPL46 (mitochondrial ribosomal protein L46)
- UTP15 (UTP15 small subunit processome component)
- LSG1 (large 60S subunit nuclear export GTPase 1)
- PITRM1 (pitrilysin metallopeptidase 1)
